Organism: Canis lupus familiaris
Source: Gene Ontology annotations
Aspect: biological process
Evidence codes: IBA biological aspect of ancestor; IEA electronic annotation; ISS sequence or structural similarity

Genes annotated directly (4):
- KLHL40 (kelch like family member 40): involved in, IBA; IEA
- SELENON (selenoprotein N): involved in, IBA; IEA
- CAV2 (caveolin 2): involved in, ISS
- MYORG (myogenesis regulating glycosidase): involved in, IBA; IEA

Genes annotated directly: involved in, IEA (5):
PLEC, ANHX, SIX1, RYR1, LMOD3

GO term: skeletal muscle fiber development
The process whose specific outcome is the progression of the skeletal muscle fiber over time, from its formation to the mature structure. Muscle fibers are formed by the maturation of myotubes. They can be classed as slow, intermediate/fast or fast.
Identifier: GO:0048741
Synonyms: skeletal muscle fibre development; skeletal myofiber development; skeletal myofibre development
Parent terms: is a myotube cell development; part of skeletal muscle tissue development
